Organism: Rattus norvegicus
Source: miEAA, GO Annotations indirect mature

microRNAs (2):
- rno-miR-34a-3p
- rno-miR-34a-5p

microRNA set: epidermal cell fate specification (GO:0009957)
